Disease: schwannomatosis 1
Species: Saccharomyces cerevisiae S288C
Database: Alliance of Genome Resources disease annotations
Description: A schwannomatosis that has material basis in germline heterozygous mutation in the SMARCB1 gene on chromosome 22q11.23.
Identifier: DOID:0070480
Synonyms: SMARCB1-related schwannomatosis; SWN1; SWNTS1
Parent terms: is a schwannomatosis
Evidence codes: IEA electronic annotation

Associated genes (2):
- SFH1 (Sfh1p): implicated via orthology, IEA based on SMARCB1 (Hsa)
- SNF5 (Snf5p): implicated via orthology, IEA based on SMARCB1 (Hsa)
